# Anemic pallor

Organism: Homo sapiens
Source: Human Phenotype Ontology gene annotations

A type of pallor that is secondary to the presence of anemia.

Genes with this phenotype in their diseases (16):
- ALAS2 (5'-aminolevulinate synthase 2): X-linked sideroblastic anemia 1 (OMIM:300751, 1/1)
- ALK (ALK receptor tyrosine kinase): Neuroblastoma (ORPHA:635, occasional)
- BMPR1A (bone morphogenetic protein receptor type 1A): Generalized juvenile polyposis/juvenile polyposis coli (ORPHA:329971, frequent)
- ENG (endoglin): Generalized juvenile polyposis/juvenile polyposis coli (ORPHA:329971, frequent)
- FANCA (FA complementation group A): Fanconi anemia complementation group A (OMIM:227650)
- FANCC (FA complementation group C): Fanconi anemia complementation group C (OMIM:227645)
- FANCD2 (FA complementation group D2): Fanconi anemia complementation group D2 (OMIM:227646)
- FANCE (FA complementation group E): Fanconi anemia complementation group E (OMIM:600901)
- HACE1 (HECT domain and ankyrin repeat containing E3 ubiquitin protein ligase 1): Neuroblastoma (ORPHA:635, occasional)
- LIN28B (lin-28 RNA binding posttranscriptional regulator B): Neuroblastoma (ORPHA:635, occasional)
- LMO1 (LIM domain only 1): Neuroblastoma (ORPHA:635, occasional)
- MYCN (MYCN proto-oncogene, bHLH transcription factor): Neuroblastoma (ORPHA:635, occasional)
- PHOX2B (paired like homeobox 2B): Neuroblastoma (ORPHA:635, occasional)
- SLC4A1 (solute carrier family 4 member 1 (Diego blood group)): Southeast Asian ovalocytosis (ORPHA:98868, frequent)
- SMAD4 (SMAD family member 4): Generalized juvenile polyposis/juvenile polyposis coli (ORPHA:329971, frequent)
- TMPRSS6 (transmembrane serine protease 6): IRIDA syndrome (ORPHA:209981, occasional)

Identifier: HP:0001017
Synonyms: Anaemic pallor
Parent terms: is a Pallor
